Ganglioside GD2 (d18:1/14:0)
Homo sapiens, Harmonizome dataset HMDB Metabolites of Enzymes

Link: http://www.hmdb.ca/metabolites/HMDB11852
Set type: metabolite
Association: protein-metabolite associations by manual literature curation
Measurement: association by literature curation

Genes (39):
GBA2, CD1A, PIGV, PIGA, PIGQ, PIGG, GLTPD2, PLEKHA8, PIGK, PIGN, GM2A, CD1D, PIGC, PIGW, PIGB, PIGX, GLTP, PIGP, PIGT, PIGL, PLEKHA8P1, CD1E, CD1B, B3GALT5, PIGZ,
PIGH, PIGM, GPAA1, B3GNT5, PIGO, PIGY, GBGT1, CD1C, LBP, PIGF, CPTP, PIGS, PIGU, NPC2
